Squamous Cell Carcinoma Of The Head And Neck
Homo sapiens, Harmonizome dataset DisGeNET Gene-Disease Associations

Link: https://www.disgenet.org/browser/0/1/0/C1168401
Set type: disease
Association: gene-disease associations curated from genetic association studies
Measurement: genetic association by data aggregation from genome-wide association and other genetic association studies

Genes (1375):
KIF22, PTPA, LRP1, DOCK5, CRABP1, BCL2A1, TFDP2, RAD21, MAGED4B, KRT19, MMP3, CSH1, ADH1C, ADORA2B, RBL2, CPEB4, CDK6, PCSK7, KIF1A, HIF1A, SSTR4, SMAD3, ADAM17, PLA2G4B, RALBP1,
SCAF11, RPS29, SCYL1, HOXA9, VAMP7, PTPRJ, ERCC5, GSTK1, ERCC1, EGR1, COL1A2, NSD3, ADH1B, TP53INP2, DHCR24, TNFRSF12A, IFNG, SPA17, CSF3, NUAK1, MAPK9, SAGE1, TEAD4, HDGF, CD276,
APP, ACHE, BRS3, CD68, PTX3, RARA, P2RX6, RPE65, GLI1, LY6D, FADD, IFNL3, NAT1, SRRM2, ELAVL1, CT55, DECR1, HP, CCL15, CLUH, LHX6, NRP1, PTK7, PIK3CB, RUNX1,
GRPR, STAT1, AHR, CYP2A6, TBCK, SLC2A4, BAX, NIPBL, GPI, FOXO3, CTCF, XIAP, IL6, DDR2, AZIN2, ANXA2, PKD1, DENR, SLFN11, SEC62, CYP2A13, LAMP1, AURKB, TERT, NAMPT,
CSPG4, NKX2-1, SFN, EPCAM, CSMD1, TNFSF11, TAC1, TAT, DDB1, NXT1, ZHX2, ELMO3, SNCA, TFE3, ANKRD36B, FAT1, COX5B, NHERF2, PDE5A, S100A2, SMARCD1, EPHA2, WNT1, PTK2, CDK1,
FJX1, TRPC6, LPP, DNM1L, P2RX7, TNNC2, ERCC6, AURKA, DNAJA3, MUC1, HUWE1, TNFSF10, YWHAZ, MLANA, P2RY2, APOBEC3A, CYP2C9, AREG, RNASE3, DTL, SMPD1, MLXIP, KIF11, REN, HNRNPL,
JUNB, CD247, ATG2B, GNRHR, CTLA4, SCO2, NOVA1, LAMC2, SPRR2A, RICTOR, E2F5, RPL17-C18orf32, SMAD4, KIT, LRPPRC, MMP9, CTNNA2, EPHA8, PPARGC1A, CXADR, DKK3, ATR, CST2, XIRP1, P2RX4,
ATF4, HRG, TRAF3, STAT5B, OBP2A, HMGB2, MYH2, TRPM3, PKM, JUND, MYO1B, WLS, IL2RA, MRC1, PVR, PMPCB, JMJD6, ARHGEF28, MSH3, CCDC54, GSTP1, ALG3, PTK2B, FCGBP, REL,
NEURL1, PROM1, ZNF35, ABCC5, FANCL, CDH13, ALDH3A1, GTF2H1, CMTM6, CCNA2, CDKN2B, SH3BP4, LAPTM4B, AXL, WNT11, EIF4E, GATA3, CASP9, CD40, CD82, CD163, CYP2D6, PUF60, UVRAG, RECQL,
DIABLO, TIGIT, SULT1A1, CAT, HSPA5, DDC, MAPKAPK2, SKP2, CALCR, COMMD1, CST6, E2F2, CTNNAL1, TACSTD2, INTS2, CXCL8, TMEM45A, NCBP2, PRRX1, CHRNA4, CDK2, TXNRD1, ATP5F1A, BCL11B, COL11A2,
TWIST2, GAGE1, HSD17B12, HNRNPC, WWTR1, VIM, EREG, CD47, FOSL1, TMC6, GSN, CA9, AP1G1, FBXW7, MVP, NT5E, YAP1, GEMIN2, BHLHE40, ARID1A, GCLC, XRCC3, HSPB2, IL1RAP, HOXA5,
RASSF1, ATG5, TLR8, GOPC, TERF2IP, RXRA, BCL2L1, LOX, TRIM32, ALB, TRIM24, TIMP2, SUPT3H, OR10A4, PRKAA2, CLDN1, MAL, HIC1, MMP8, GPX1, PTEN, ACTG2, DNMT3B, CYP1A1, FGF7,
IL13RA2, ITGB1, HLA-A, CCL22, GNA13, PFKFB3, ASAP1, TNFRSF10B, ENTPD1, NTSR1, SLC2A3, RCHY1, CD274, RPL14, GALR2, CEACAM6, GRP, CRYZ, MAPK8, LCN2, ITGA2, TBC1D9, ADAM12, AHSA1, GDF15,
DAPK2, LDOC1, TCF21, DOT1L, B2M, PLAAT4, KRT17, AVP, AKR1C1, RITA1, CLOCK, DLEC1, CSH2, ELF3, JAK1, ALDH2, CBS, GEM, IGF1, CHEK1, S100A4, RAD17, RBP3, SIRT3, TCHP,
DUSP4, PCNA, RPA3, PDHA1, TSPAN31, INHBA, MAP2K1, SMAD2, FBLIM1, HAVCR2, LPAR4, OAT, NGF, TWIST1, ADA, CRMP1, ID2, CEBPA, HOXB9, NR4A2, HBEGF, TMED7, MMP2, PRDM9, MAP3K13,
EFNB2, RHOC, HLA-G, SLC19A1, MMP10, FOS, KRAS, TUSC2, LOXL4, PLXNB1, ACVRL1, DEFB103B, MTR, EDNRA, TRIP12, EPHB4, SDC1, CYTIP, FUT4, DNAJB7, PRDX2, CYP1B1, ZBTB32, ATN1, CBR1,
FSCN1, PRDX4, TP53BP1, LAG3, EZH2, CTAG1A, PNP, BDNF, PTH, SRSF3, TXN, SRI, BMAL1, NOL4, CD200, MYC, PTGS2, UTRN, NBN, SELL, BRD4, SEPTIN4, GTF2H3, SRPK2, CD46,
GSTT1, MAPK1, MET, HPSE, SLCO6A1, WRN, CD9, RAF1, ROBO3, SNX5, POSTN, HK2, SLCO2A1, DLAT, IKBKB, ERCC3, TNFAIP2, SLC1A5, TRAF2, IFNA13, MAP2K7, SEC14L2, FASLG, FXR1, KIR2DS4,
MTHFD1, CTNNB1, XRCC5, GMNN, SBF1, ENG, KIR3DL2, DIAPH1, ULK1, PITX2, ZFP36, C1GALT1, CSF2, PDCD1LG2, ARHGAP24, TKTL1, SDCBP, PTPRC, RHCG, TRIM33, NOS2, SOX4, LYVE1, ADH7, ING3,
COL18A1, RRM2B, COL11A1, CBLL2, HSPB1, DYRK1A, KLK8, JAG1, CCN2, SPTLC3, CSF1R, LAMA3, FAS, SPARC, KCNH1, XPC, GPAA1, CASP7, TGFA, GPR4, HMOX1, CCL21, PCDH18, DNMT1, FANCF,
MICA, OGFR, MTRR, IL1A, SAA1, S100A7, NGFR, GJB2, ALDH1A1, GDNF, ARF1, KIR2DS1, NFYA, DTX1, ASCC1, ATG12, CD44, LYN, FTL, WWOX, RHOA, POLDIP2, VEGFA, CKMT1B, SEMA6A,
GTF2H2, PTGES, P4HA1, TIMM8A, DCUN1D1, LOXL2, FES, NCOR2, EBI3, PIK3CD, TMSB4X, CD151, DSG3, RAD51, GZMM, SLC6A2, NEFL, DDR1, TNFRSF4, MPEG1, ZNRF1, RACGAP1, ITGB4, MCL1, F11R,
SFRP1, ERBB2, EIF4EBP1, TBP, FANCC, MAK16, CYP2C19, ZNF331, TLCD3B, MCM7, PTTG1IP, SEMA4D, OXA1L, NEDD9, SLC17A5, DERL1, ESR1, CCNL1, PECAM1, PTBP1, HEY1, E2F1, RHPN1, CEP55, PRKAA1,
RABGEF1, ATP2A2, CRYAB, KDR, TIMP3, MSH2, F2, MAP2K2, CDH1, ZNF395, MVD, IL10, NUP62, ALOX5, FEV, PFN2, HLA-C, TMED7-TICAM2, USO1, TSC2, ATP5MC1, ANO1, LAMB3, CCL18, TLR9,
CTSH, IDO1, CTDSPL, FCGR3B, POLD1, CCNE2, NEK7, CYGB, CAPN6, SLC16A1, POLD3, SMUG1, GRAP, MAP3K8, KDM6B, H3C11, FCGR2A, WEE1, ACTBL2, KIR2DL5A, HOXD10, DKK1, KRT13, TRAF6, MT-CO1,
KHDRBS1, EPO, TP73, SESN2, MSN, HCFC1R1, MMP1, ITGA5, PDPN, MDM2, ULBP1, RAC1, NOS3, EIF2AK2, KIR2DL2, APC, ARID2, AIMP2, NEK2, SELENBP1, PRDX1, SPATA2, CYP2E1, PDLIM7, PKN2,
PIWIL1, SLC16A3, MARK2, EIF3A, ABCG2, CDH2, BCAR1, SERPINB4, ZFHX3, IGFBP5, IFNB1, NXF1, CCNE1, SERPINA5, SET, FOXP3, TRAF4, REG3G, GAL, CDKN1A, SMURF1, ZNF569, KRT5, RAB40B, PRKCA,
CDK9, STK11, ATP7B, XRCC1, MARCKSL1, TFAM, CDKN1B, EPHA1, CEBPB, GPNMB, FOLR1, SPOCK1, ALKBH3, LGALS3, P2RX2, GSTO2, CSE1L, CCDC88A, PLG, CST3, SEMA3A, FOXM1, KLRC4-KLRK1, RARG, NDUFA13,
MED15, KRT8, NSD2, EPHB2, CSTA, MMP17, BMP4, AGR2, MEFV, HOPX, WNT5B, PDGFA, FLT4, TGFBR1, CCND1, MAGEA3, SLCO2B1, TMPRSS11E, ATG16L1, RBMS3, IFNAR1, ZEB2, H2AX, ITK, SERPINB13,
ANXA6, MTOR, CCNB1, DST, GTF2H4, SHMT1, SPP1, F3, SH3GL2, CSNK2A2, FAM135B, QKI, ARG1, TSPAN1, COMMD6, TNF, ECE1, GABPA, XAGE1B, NEUROD1, CEACAM1, SLC52A2, CDC25A, GNG7, RFPL1,
ARHGAP1, GPR42, TACR1, CCNA1, NTRK2, ITGA3, CASP8, AKT2, FSD1, ITGAM, FGF19, VDR, LATS1, NEDD8, CTTN, AIM2, MFAP2, HMGB1, BBC3, CALR, MRPL28, NLRX1, MT-CO3, TICAM2, SLC9A1,
MOK, MERTK, CENPF, BST2, SLC12A9, MMRN1, LTA, TYMS, FSD1L, ZEB1, UQCRFS1, BECN1, FGF3, KIR3DL1, MYLIP, FHL1, GATAD2B, PLAGL1, RHOBTB2, TALDO1, TRIP13, FN1, CDKN2A, JMJD7-PLA2G4B, AFF4,
BIRC3, POU5F1, MYBBP1A, KLF4, SLC3A2, CYP26A1, RAB25, LTB, ZNF195, HPGDS, CUL4B, TNFAIP8, FLNB, COMT, LGALS7, ALCAM, TTK, TGFB1, CCL2, TP63, IDUA, PHB2, SLPI, PTPRT, CERS1,
SYT1, FTH1, TPX2, PLCE1, BCL2, ADRA2B, ADGRD2, RELA, AKT1, NR1I2, GZMB, E2F7, RYR2, SIRT1, TNC, PWP1, HOXC6, DICER1, CREBBP, PDCD1, CTAG1B, ITGA9, FTO, SMARCA2, APOBEC3B,
CXCL5, PTPN13, ATG10, SGSM3, CRK, BPNT1, STC2, KLF6, SLC25A16, PPFIA1, NANS, LGALS9, PXN, RACK1, EXT1, SMR3A, TXNIP, POTEM, OR2AG1, IFI16, MSMB, ARPC5, IL33, SNAI2, GRAP2,
VEGFC, TNFRSF10A, CDKN3, CDK7, MST1R, BUB1, BIRC2, GCC1, CASP6, ZFYVE9, TLR4, PTHLH, RBX1, RFC1, GPRC5A, MDM4, HLA-B, SLC38A2, CCL23, PARP1, HSPA1A, HGF, NTRK1, WNT3A, STAMBP,
NAA25, CBL, CAV1, FHL5, ING1, AKR1A1, DCTN6, CRP, IRS1, RIPK1, LIMD1, PDGFRA, CHP1, ING4, XAGE1A, ARHGAP21, EPHX1, ELK3, SDCCAG8, IL2, PRLR, EGLN3, CDK5, DCTN3, PER3,
SIGLEC1, P2RY1, MST1, ANXA5, ATG7, STAT3, KISS1, CTNND1, BHMT, PIN1, STMN1, COMMD3-BMI1, MAML1, ACACA, BRCA2, CDK4, CD1A, ERBB4, PIK3CA, APEX1, MTDH, CLU, CCR7, VTN, STK17A,
SETD2, SIRT4, PRKN, NEU1, NCR1, PRKDC, IL13, MT-CYB, SIRT6, POPDC3, CDX1, REV3L, ISG20, NSUN2, FZR1, SQSTM1, PSD4, SKOR2, RAD50, MAGEB6, GAST, NEIL1, DCLK1, MLH1, AGER,
NAB2, RET, NTS, PPP2R1A, CRABP2, ISYNA1, SHMT2, CKMT1A, HELLS, CD69, ACTG1, FANCA, ODC1, SOCS1, ZNF471, PYGM, SERPINB2, GNB3, HCG22, ATM, NFKB1, SAT1, MAGEB2, SFRP4, TMC8,
DDB2, TNFRSF9, EGLN1, SOCS3, MYCBPAP, SH3KBP1, PLAU, MUL1, SAXO5, FLT1, RARB, NOX4, SLC22A3, SMYD2, BTG3, CDKN1C, IL4, DCC, ELAVL2, BRIP1, TMPRSS13, PNO1, DSPP, SMAD1, NMU,
CANX, IRF6, KNG1, CERS6, MAPK10, GALR1, TYMP, NINL, F2R, MGMT, ACKR3, HNF4A, LGALS7B, IVL, HYAL1, BMI1, EPHA3, FANCD2, PRKAB1, ARG2, CTCFL, ESR2, CHAC1, DYNC1H1, MAPK3,
WT1, KL, ING2, KITLG, ATF2, NSDHL, ARF6, BCL2L11, RPS27, CYP2J2, CST5, STOML2, HSF2, DDIT4, ADORA2A, SLC7A5, MRPL41, CHD5, RNF19A, GSK3B, GLS, CCDC8, FGFR3, EPHB1, TNNI3K,
FGFR2, GNAS, JAK3, DUSP1, CKAP4, CD40LG, NRG1, SRC, STING1, SERPINE1, PTPRK, THEM4, KRT18, ESM1, ECT2, ZNF703, SLC47A1, S100A9, HSPA4, DSC1, ITGA11, ERCC2, LTF, LRG1, FUT1,
CYP1A2, SERPINE2, E2F3, IL6ST, TGFB3, FCGR3A, PRNP, ATP5MC2, AZGP1, PER1, GADL1, DDX3X, MIF, PHF2, RUNX2, XRCC2, TBX3, ACACB, SERPINH1, CISH, P2RX3, DNAJC2, CIP2A, DNER, NLRP3,
GAB1, MTUS1, CD28, DCTN4, XPA, TGFB2, HSP90AA1, TP53, GPD1L, HSPB3, BRCA1, IL17RA, PDCD4, GDF1, NTNG1, HDAC9, HOXA10, EDNRB, OGG1, SLC2A1, FGF2, PMAIP1, TFRC, ZNRD2, SERPINA7,
FKBP4, SIRT7, TMEM237, HDAC1, CXCR6, YY1, STAT5A, PTGER3, WNK1, CXCR4, IL18, GLB1, IFI27, CDC42, CHEK2, VASH1, FOSB, ATP2A3, AGO2, MTHFR, MELK, SSTR1, CDH11, BAG1, COL5A1,
ERBB3, SATB2, SUB1, JUN, MUTYH, ATP5PF, SOAT1, SLCO1B3, NME1, RB1, SULF1, CD70, CXCL14, MICU1, SUPT20H, HOXD11, EGFR, GJA1, NCAM1, SCD, GORASP1, LGALS1, TENM2, FHIT, SLN,
KIR2DL5B, HNRNPK, RPL17, SPHK1, UPRT, ACTB, CD33, ETS1, GRK2, ACTL6A, SOX2, PSMD10, IGF2, PIWIL4, SMO, CASP3, P2RX1, LIG4, SLC6A8, RRM2, PBXIP1, TAGLN2, MME, IGFBP3, IGFBP7,
IL1B, NOTCH1, CCR4, MAU2, MARCHF8, RIGI, NSD1, RPS19, XRCC6, PDK1, MMP14, DEFB103A, ACTL8, PLEC, SST, BCL10, MAPK14, IL4R, MDK, FGFR4, MT-CO2, SOX11, UBE2Q2, DAPK1, HELQ,
FARP2, CXCL12, KDM5B, STIM1, SERPINA3, SEPTIN9, LIN28A, U2AF1, IL24, IL18R1, ABCC3, HRAS, ACOT7, KRT16, EPHB3, SLC16A4, GADD45A, RAD51C, DUOX1, SLC7A11, OLFM4, FBXO4, CLPTM1L, ERCC4, TGFBR2,
LPAR2, KCNH2, NFE2L2, DPPA4, FANCE, GSTO1, FLOT2, P2RX5, SERTAD1, NQO1, TFAP2A, DAP, RAP1A, ACTA1, ANXA1, ABCB1, TAP1, CUX1, ALK, PIK3CG, PRIMA1, S100A8, NDRG1, RBP2, ADRA1A,
RAD51B, IGF1R, PLK1, NCOA1, RPS6KA3, IDH2, KLRK1, CASR, SULT1E1, PRKD1, NDN, FOLH1, AJUBA, MXI1, EP300, ABCC2, TAFAZZIN, SOD2, MAGEA11, TP53I3, PSMD9, IRX1, FGFR1, HMGA2, GSTM2,
CRTAP, DEK, CD34, FOLR2, PTCH1, ABCC1, TUBB4B, GTF2H5, DDX5, RAP1GAP, EGF, SERPINB3, MAGEA1, BSG, RASSF3, APAF1, JAK2, LASP1, LDHA, NLRP2, CMAS, IL15, NR1H2, BCL2L12, ME1,
CCK, LAT, IFNA1, SUZ12, SMG1, LY6K, ANGPTL4, BMP7, BRAF, GGCT, PTGS1, ARHGEF7, POLB, USP4, ZNF654, DUSP5, IL17B, UHRF2, GSTM1, CUL3, XPO1, IL32, LMLN, SLCO1A2, DLC1
